Drugs and their targets in the Therapeutic Target Database (DSigDB)
Organism: Homo sapiens
Each line gives the genes, then the name.

antagonist of CHRM3; drug s of CHRM3 -> succinylcholine
antagonist of CHRM3; drug s of CHRM3 -> Solifenacin succinate
inhibitor of CHRM3 -> Nocardimicin A
inhibitor of CHRM3 -> nocardimicin D
inhibitor of CHRM3 -> Nocardimicin F
inhibitor of CHRM4 -> VU10007
inhibitor of CHRM4 -> CHEMBL1212994
antagonist of CHRM4; drug s of CHRM4 -> DIPHENIDOL
antagonist of CHRM4; drug s of CHRM4 -> tropicamide
inhibitor of CHRM5 -> VU0238429
drug s of CHRM5 -> promazine
antagonist of CHRM5; drug s of CHRM5 -> Metixene
antagonist of CHRM5; drug s of CHRM5 -> homatropine methylbromide
inhibitor of CHRM5 -> CHEMBL523685
antagonist of CHRM5; drug s of CHRM5 -> ATROPINE
antagonist of CHRNA2; drug s of CHRNA2 -> carbachol
antagonist of CHRNA2; drug s of CHRNA2 -> Vecuronium
antagonist of CHRNA2; drug s of CHRNA2 -> Amelizol
antagonist of CHRNA2; drug s of CHRNA2 -> decamethonium
inhibitor of CHRNA2 -> CHEMBL190295
inhibitor of CHRNA2 -> choline
antagonist of CHRNA2; drug s of CHRNA2 -> AC1L1GZN
antagonist of CHRNA2; drug s of CHRNA2 -> METOCURINE
antagonist of CHRNA2 -> Cisatracurium besylate
inhibitor of CHRNA2 -> CHEMBL206887
inhibitor of CHRNA2 -> ACETYLCHOLINE CHLORIDE
inhibitor of CHRNA2 -> CHEMBL308538
antagonist of CHRNA2; drug s of CHRNA2 -> Metubine iodide
inhibitor of CHRNA2 -> CHEMBL205267
inhibitor of CHRNA2 -> CHEMBL56817
antagonist of CHRNA2; drug s of CHRNA2 -> Rocuronium
antagonist of CHRNA2; drug s of CHRNA2 -> Nuromax
antagonist of CHRNA2; drug s of CHRNA2 -> Mivacurium
antagonist of CHRNA2; drug s of CHRNA2 -> Pipecurium
inhibitor of CHRNA2 -> CHEMBL55138
agonist of CHRNA4; drug s of CHRNA4 -> CHEMBL1258006
agonist of CHRNA4; drug s of CHRNA4 -> Varenicline
antagonist of CHRNA4; drug s of CHRNA4 -> TRIMETHAPHAN
agonist of CHRNA4; drug s of CHRNA4 -> Ispronicline
antagonist of CHRNA4; drug s of CHRNA4 -> Pentolinium
